# otitis externa

Organism: Rattus norvegicus
Source: Alliance of Genome Resources disease annotations
Evidence codes: IEA electronic annotation

An external ear disease that involves inflammation of the outer ear and ear canal. It can be caused by active bacterial or fungal infections.

Associated genes (1):
- Crp (C-reactive protein): marker via orthology, IEA based on CRP (Hsa)

Identifier: DOID:9463
Synonyms: external otitides; external otitis; swimmer's ear
Parent terms: is a external ear disease; is a Otitis
